Organism: Homo sapiens
Source: TFLink, small- and large-scale evidence (part 3 of 5)

Targets, continued:
IQCF5, IQCH, IQCM, IQCN, IQGAP1, IQGAP2, IQGAP3, IQSEC1, IQSEC3, IQUB, IRAG1, IRAG2, IRAK1, IRAK1BP1, IRAK2, IRAK3, IRAK4, IREB2, IRF1, IRF2, IRF2BP1, IRF2BP2, IRF2BPL, IRF3, IRF4,
IRF5, IRF6, IRF8, IRF9, IRGC, IRGM, IRGQ, IRS1, IRS2, IRS4, IRX1, IRX2, IRX2-DT, IRX3, IRX4, IRX5, IRX6, ISCA1, ISCA2, ISCU, ISG15, ISG20, ISG20L2, ISL1, ISL2,
ISLR, ISLR2, ISM1, ISM2, ISOC1, ISOC2, IST1, ISY1, ISYNA1, ITCH, ITFG1, ITFG2, ITGA1, ITGA10, ITGA11, ITGA2, ITGA2B, ITGA3, ITGA4, ITGA5, ITGA6, ITGA7, ITGA8, ITGAE, ITGAL,
ITGAV, ITGAX, ITGB1, ITGB1BP1, ITGB2, ITGB3, ITGB3BP, ITGB4, ITGB5, ITGB7, ITGB8, ITGBL1, ITIH3, ITIH4, ITIH5, ITK, ITM2A, ITM2B, ITM2C, ITPK1, ITPKA, ITPKB, ITPKC, ITPR1, ITPR2,
ITPR3, ITPRID2, ITPRIP, ITPRIPL1, ITPRIPL2, ITSN1, ITSN2, IVD, IVNS1ABP, IWS1, IZUMO1, IZUMO2, IZUMO4, JADE1, JADE2, JADE3, JAG1, JAG2, JAGN1, JAK1, JAK2, JAK3, JAKMIP1, JAKMIP2, JAKMIP3,
JAM3, JARID2, JAZF1, JDP2, JKAMP, JMJD1C, JMJD4, JMJD6, JMJD7, JMJD8, JMY, JOSD1, JOSD2, JPH1, JPH2, JPH3, JPH4, JPT1, JPT2, JRK, JRKL, JSRP1, JTB, JUN, JUNB,
JUND, JUP, KALRN, KANK1, KANK2, KANK3, KANK4, KANSL1, KANSL1L, KANSL2, KANSL3, KANTR, KARS1, KASH5, KAT14, KAT2A, KAT2B, KAT5, KAT6A, KAT6B, KAT7, KAT8, KATNAL1, KATNAL2, KATNB1,
KATNBL1, KATNIP, KAZALD1, KAZN, KBTBD11, KBTBD12, KBTBD13, KBTBD2, KBTBD3, KBTBD4, KBTBD6, KBTBD7, KBTBD8, KCMF1, KCNA1, KCNA3, KCNA4, KCNA5, KCNA6, KCNAB1, KCNAB2, KCNAB3, KCNB1, KCNB2, KCNC1,
KCNC2, KCNC3, KCNC4, KCND1, KCND2, KCND3, KCNE1, KCNE2, KCNE3, KCNF1, KCNG1, KCNG2, KCNG3, KCNG4, KCNH1, KCNH2, KCNH3, KCNH4, KCNH6, KCNH8, KCNIP1, KCNIP2, KCNIP3, KCNIP4, KCNJ10,
KCNJ11, KCNJ12, KCNJ14, KCNJ15, KCNJ2, KCNJ3, KCNJ4, KCNJ5, KCNK1, KCNK10, KCNK12, KCNK13, KCNK15, KCNK16, KCNK3, KCNK4, KCNK5, KCNK6, KCNK7, KCNK9, KCNMA1, KCNMB3, KCNMB4, KCNN1, KCNN2,
KCNN3, KCNN4, KCNQ1, KCNQ2, KCNQ3, KCNQ4, KCNQ5, KCNS1, KCNS2, KCNS3, KCNT1, KCNT2, KCNV1, KCP, KCTD10, KCTD11, KCTD12, KCTD14, KCTD15, KCTD16, KCTD17, KCTD18, KCTD19, KCTD2, KCTD20,
KCTD21, KCTD3, KCTD5, KCTD6, KCTD7, KCTD8, KCTD9, KDELR1, KDELR2, KDELR3, KDF1, KDM1A, KDM1B, KDM2A, KDM2B, KDM3A, KDM3B, KDM4A, KDM4B, KDM4C, KDM4D, KDM5A, KDM5B, KDM5C, KDM6A,
KDM6B, KDM7A, KDM8, KDR, KDSR, KEAP1, KGD4, KHDC1, KHDC3L, KHDC4, KHDRBS1, KHDRBS2, KHDRBS3, KHK, KHNYN, KHSRP, KIAA0040, KIAA0232, KIAA0319, KIAA0319L, KIAA0513, KIAA0586, KIAA0753, KIAA0825, KIAA0930,
KIAA1143, KIAA1191, KIAA1210, KIAA1217, KIAA1328, KIAA1549, KIAA1549L, KIAA1586, KIAA1614, KIAA1671, KIAA1755, KIAA1958, KIAA2012, KIAA2013, KICS2, KIDINS220, KIF11, KIF12, KIF13A, KIF13B, KIF14, KIF15, KIF16B, KIF17, KIF18A,
KIF18B, KIF19, KIF1A, KIF1B, KIF1C, KIF20A, KIF20B, KIF21A, KIF21B, KIF22, KIF23, KIF25, KIF26A, KIF26B, KIF27, KIF2A, KIF2C, KIF3A, KIF3B, KIF3C, KIF4A, KIF4B, KIF5A, KIF5B, KIF5C,
KIF6, KIF7, KIF9, KIFAP3, KIFBP, KIFC2, KIFC3, KIN, KIRREL1, KIRREL2, KIRREL3, KISS1, KISS1R, KIT, KITLG, KIZ, KL, KLC1, KLC2, KLC3, KLC4, KLF1, KLF10, KLF11, KLF13,
KLF14, KLF15, KLF16, KLF17, KLF2, KLF3, KLF4, KLF6, KLF7, KLHDC1, KLHDC10, KLHDC2, KLHDC3, KLHDC4, KLHDC7A, KLHDC7B, KLHDC8B, KLHDC9, KLHL11, KLHL12, KLHL17, KLHL18, KLHL2, KLHL20, KLHL21,
KLHL22, KLHL23, KLHL24, KLHL25, KLHL26, KLHL27, KLHL29, KLHL3, KLHL30, KLHL31, KLHL32, KLHL34, KLHL35, KLHL36, KLHL38, KLHL40, KLHL42, KLHL5, KLHL6, KLHL7, KLHL9, KLK1, KLK10, KLK12, KLK13,
KLK14, KLK15, KLK3, KLK4, KLK5, KLK6, KLK7, KLK8, KLK9, KLLN, KLRB1, KLRC1, KLRD1, KLRG1, KLRG2, KLRK1, KMO, KMT2A, KMT2B, KMT2C, KMT2D, KMT2E, KMT5A, KMT5B, KMT5C,
KNCN, KNDC1, KNL1, KNOP1, KNTC1, KPNA1, KPNA2, KPNA3, KPNA4, KPNA5, KPNA6, KPNB1, KPTN, KRABD1, KRABD2, KRABD3, KRABD5, KRAS, KRCC1, KREMEN1, KREMEN2, KRI1, KRIT1, KRR1, KRT10,
KRT10-AS1, KRT12, KRT15, KRT18, KRT19, KRT23, KRT36, KRT5, KRT6A, KRT7, KRT72, KRT79, KRT8, KRT80, KRT82, KRT86, KRTAP10-1, KRTAP10-2, KRTAP10-4, KRTAP10-5, KRTAP10-6, KRTAP10-7, KRTAP10-8, KRTAP12-2, KRTAP12-3,
KRTAP12-4, KRTAP19-5, KRTAP23-1, KRTAP5-10, KRTAP5-11, KRTAP5-9, KRTAP6-3, KRTAP7-1, KRTCAP2, KRTCAP3, KRTDAP, KSR1, KSR2, KTI12, KTN1, KXD1, KYAT1, KYAT3, L1CAM, L2HGDH, L3HYPDH, L3MBTL1, L3MBTL2, L3MBTL3, L3MBTL4,
LACC1, LACTB, LACTB2, LAD1, LAG3, LAGE3, LAMA1, LAMA2, LAMA3, LAMA5, LAMB1, LAMB2, LAMB3, LAMB4, LAMC1, LAMC2, LAMC3, LAMP1, LAMP2, LAMP3, LAMTOR1, LAMTOR2, LAMTOR3, LAMTOR4, LAMTOR5,
LANCL1, LANCL2, LAP3, LAPTM4A, LAPTM4B, LAPTM5, LARGE1, LARP1, LARP1B, LARP4, LARP4B, LARP6, LARP7, LARS1, LARS2, LAS1L, LASP1, LAT, LATS1, LATS2, LAX1, LAYN, LBH, LBHD1, LBHD2,
LBX1, LBX2, LCA5, LCA5L, LCAT, LCE1D, LCE3A, LCK, LCLAT1, LCMT1, LCMT2, LCN10, LCN12, LCN6, LCN8, LCN9, LCNL1, LCOR, LCORL, LCP1, LCTL, LDAH, LDB1, LDB3, LDHA,
LDHAL6A, LDHB, LDHC, LDHD, LDLR, LDLRAD3, LDLRAD4, LDLRAP1, LEF1, LEFTY1, LEKR1, LEMD1, LEMD2, LEMD3, LENEP, LENG1, LENG8, LEO1, LEP, LEPR, LEPROT, LEPROTL1, LETM1, LETM2, LETMD1,
LFNG, LGALS1, LGALS12, LGALS3, LGALS3BP, LGALS4, LGALS7, LGALSL, LGI1, LGI2, LGI3, LGI4, LGMN, LGR4, LGR5, LGR6, LHB, LHCGR, LHFPL1, LHFPL2, LHFPL3, LHFPL5, LHPP, LHX3, LHX4,
LHX5, LHX9, LIAS, LIAT1, LIF, LIFR, LIG1, LIG3, LIG4, LIM2, LIMA1, LIMCH1, LIMD2, LIME1, LIMK1, LIMK2, LIMS1, LIMS2, LIN28A, LIN37, LIN52, LIN54, LIN7A, LIN7B, LIN7C,
LINC02961, LINC03040, LINC03042, LINGO1, LINGO3, LINS1, LIPA, LIPC, LIPH, LIPT1, LIPT2, LITAFD, LIX1, LIX1L, LKAAEAR1, LLGL1, LLGL2, LLPH, LMAN1, LMAN1L, LMAN2, LMAN2L, LMBR1, LMBR1L, LMBRD1,
LMBRD2, LMCD1, LMF1, LMF2, LMLN, LMNA, LMNB1, LMNB2, LMNTD1, LMO1, LMO2, LMO3, LMO4, LMO7DN, LMOD1, LMTK1, LMTK2, LMTK3, LMX1A, LMX1B, LNP1, LNPEP, LNX1, LNX2, LOC101059915,
LOC102723971, LOC102724159, LOC112694756, LOC402624, LOC440313, LOC441493, LOC645967, LOC730098, LONP1, LONP2, LONRF1, LONRF2, LONRF3, LOX, LOXHD1, LOXL1, LOXL4, LPAR1, LPAR2, LPAR3, LPAR5, LPCAT1, LPCAT2, LPCAT3, LPCAT4,
LPGAT1, LPIN1, LPIN2, LPIN3, LPP, LPXN, LRAT, LRATD1, LRATD2, LRBA, LRCH1, LRCH3, LRCH4, LRCOL1, LRFN1, LRFN2, LRFN4, LRFN5, LRG1, LRGUK, LRIF1, LRIG1, LRIG2, LRIG3, LRMDA,
LRP1, LRP10, LRP11, LRP12, LRP2, LRP2BP, LRP3, LRP4, LRP5, LRP5L, LRP6, LRP8, LRPAP1, LRPPRC, LRR1, LRRC1, LRRC10B, LRRC14, LRRC14B, LRRC15, LRRC19, LRRC20, LRRC23, LRRC24, LRRC25,
LRRC26, LRRC27, LRRC28, LRRC3, LRRC32, LRRC34, LRRC36, LRRC37A3, LRRC37B, LRRC38, LRRC3B, LRRC3C, LRRC4, LRRC40, LRRC41, LRRC42, LRRC43, LRRC45, LRRC46, LRRC47, LRRC49, LRRC4B, LRRC55, LRRC56, LRRC57,
LRRC58, LRRC59, LRRC63, LRRC7, LRRC70, LRRC71, LRRC72, LRRC73, LRRC74B, LRRC75A, LRRC75B, LRRC8A, LRRC8B, LRRC8C, LRRC8D, LRRC8E, LRRC9, LRRCC1, LRRD1, LRRFIP1, LRRIQ1, LRRIQ3, LRRK1, LRRK2, LRRN1,
LRRN2, LRRN4, LRSAM1, LRTM2, LRTOMT, LRWD1, LSG1, LSM1, LSM10, LSM11, LSM14A, LSM14B, LSM2, LSM3, LSM4, LSM5, LSM6, LSM7, LSM8, LSMEM2, LSP1, LSR, LSS, LST1, LTA4H,
LTAP1, LTB4R, LTB4R2, LTBP1, LTBP2, LTBP3, LTBP4, LTBR, LTC4S, LTF, LTK, LTN1, LTO1, LTV1, LUC7L, LUC7L2, LUC7L3, LURAP1, LUZP1, LUZP2, LVRN, LXN, LY6D, LY6K, LY75,
LY9, LYAR, LYL1, LYN, LYNX1, LYPD2, LYPD3, LYPD4, LYPD5, LYPD6, LYPLA1, LYPLA2, LYPLAL1, LYRM2, LYRM4, LYRM7, LYRM9, LYSET, LYSMD1, LYSMD2, LYSMD3, LYSMD4, LYVE1, LZIC, LZTFL1,
LZTR1, LZTS1, LZTS2, LZTS3, M1AP, M6PR, MAB21L1, MAB21L2, MAB21L4, MACC1, MACF1, MACIR, MACO1, MACROD1, MACROD2, MACROH2A1, MACROH2A2, MAD1L1, MAD2L1, MAD2L1BP, MAD2L2, MADCAM1, MADD, MAEA, MAEL,
MAF, MAF1, MAFA, MAFB, MAFF, MAFG, MAFK, MAG, MAGEA1, MAGEA8, MAGEF1, MAGEH1, MAGI1, MAGI2, MAGI3, MAGIX, MAGOH, MAGOHB, MAGT1, MAIP1, MAJIN, MAK, MAK16, MAL, MAL2,
MALL, MALSU1, MALT1, MAMDC4, MAML1, MAML2, MAML3, MAMLD1, MAMSTR, MAN1A1, MAN1A2, MAN1B1, MAN1C1, MAN2A1, MAN2A2, MAN2B1, MAN2B2, MAN2C1, MANBA, MANBAL, MANEA, MANEAL, MANF, MANSC1, MANSC4,
MAOA, MAP1A, MAP1B, MAP1LC3A, MAP1LC3B, MAP1S, MAP2, MAP2K1, MAP2K2, MAP2K3, MAP2K4, MAP2K5, MAP2K6, MAP2K7, MAP3K1, MAP3K10, MAP3K11, MAP3K12, MAP3K13, MAP3K14, MAP3K15, MAP3K19, MAP3K20, MAP3K21, MAP3K3,
MAP3K4, MAP3K5, MAP3K6, MAP3K7, MAP3K7CL, MAP3K8, MAP3K9, MAP4, MAP4K1, MAP4K2, MAP4K3, MAP4K4, MAP4K5, MAP6, MAP6D1, MAP7, MAP7D1, MAP7D2, MAP9, MAPDA, MAPK1, MAPK10, MAPK11, MAPK12, MAPK13,
MAPK14, MAPK1IP1L, MAPK3, MAPK6, MAPK7, MAPK8, MAPK8IP1, MAPK8IP2, MAPK8IP3, MAPK9, MAPKAP1, MAPKAPK2, MAPKAPK3, MAPKAPK5, MAPKBP1, MAPRE1, MAPRE2, MAPRE3, MAPT, MARCHF1, MARCHF10, MARCHF2, MARCHF3, MARCHF4, MARCHF5,
MARCHF6, MARCHF7, MARCHF8, MARCHF9, MARCKS, MARCKSL1, MARCOL, MARF1, MARK1, MARK2, MARK3, MARK4, MARS1, MARS2, MARVELD3, MASP1, MASP2, MAST1, MAST2, MAST3, MAST4, MASTL, MAT2A, MAT2B, MATCAP1,
MATCAP2, MATK, MATN1, MATN2, MATN3, MATN4, MATR3, MAU2, MAVS, MAX, MAZ, MB21D2, MBD1, MBD2, MBD3, MBD3L1, MBD4, MBD5, MBD6, MBIP, MBLAC1, MBLAC2, MBNL1, MBNL3, MBOAT1,
MBOAT2, MBOAT7, MBP, MBTD1, MBTPS1, MBTPS2, MC1R, MC4R, MC5R, MCAM, MCAT, MCC, MCCC1, MCCC2, MCEE, MCF2L, MCF2L2, MCFD2, MCIDAS, MCL1, MCM10, MCM2, MCM3, MCM3AP, MCM4,
MCM5, MCM6, MCM7, MCM8, MCM9, MCMBP, MCMDC2, MCOLN1, MCOLN2, MCOLN3, MCPH1, MCRIP1, MCRIP2, MCRS1, MCTP1, MCTP2, MCU, MCUB, MCUR1, MDC1, MDFI, MDFIC, MDGA1, MDGA2, MDH1,
MDH1B, MDH2, MDK, MDM2, MDM4, MDN1, MDP1, ME1, ME2, ME3, MEA1, MEAF6, MEAK7, MECOM, MECP2, MECR, MED1, MED10, MED11, MED12, MED12L, MED13, MED13L, MED14, MED15,
MED16, MED17, MED18, MED19, MED20, MED21, MED22, MED23, MED24, MED25, MED26, MED27, MED28, MED29, MED30, MED31, MED4, MED6, MED8, MED9, MEF2A, MEF2B, MEF2C, MEF2D, MEFV,
MEGF10, MEGF11, MEGF6, MEGF8, MEGF9, MEI1, MEIG1, MEIKIN, MEIOC, MEIOSIN, MEIS1, MEIS2, MEIS3, MELK, MELTF, MEMO1, MEN1, MEOX1, MEOX2, MEPCE, MERTK, MESD, MESP1, MESP2, MEST,
MET, METAP1, METAP1D, METAP2, METRN, METTL1, METTL13, METTL14, METTL15, METTL16, METTL17, METTL18, METTL21A, METTL22, METTL23, METTL24, METTL25, METTL25B, METTL26, METTL27, METTL2A, METTL2B, METTL3, METTL4, METTL5,
METTL8, METTL9, MEX3A, MEX3B, MEX3D, MFAP1, MFAP2, MFAP3, MFAP3L, MFAP4, MFF, MFGE8, MFHAS1, MFN1, MFN2, MFNG, MFRP, MFSD1, MFSD11, MFSD12, MFSD2A, MFSD2B, MFSD6, MFSD6L, MFSD8,
MGA, MGAM2, MGARP, MGAT1, MGAT2, MGAT3, MGAT4A, MGAT4B, MGAT4C, MGAT4D, MGAT5, MGAT5B, MGLL, MGME1, MGMT, MGRN1, MGST1, MGST2, MGST3, MIA3, MIB1, MIB2, MICA, MICAL1, MICAL2,
MICAL3, MICALL1, MICALL2, MICB, MICOS10, MICOS10-NBL1, MICOS13, MICU1, MICU2, MICU3, MID1IP1, MIDEAS, MIDN, MIEF1, MIEF2, MIEN1, MIER1, MIER2, MIER3, MIF, MIF4GD, MIGA1, MIGA2, MIIP, MILR1,
MIMS1, MIMS2, MINAR1, MINDY1, MINDY2, MINDY3, MINDY4, MINK1, MINPP1, MIOS, MIOX, MIP, MIPEP, MIPOL1, MIR1915HG, MIR9-1HG, MIS12, MIS18A, MIS18BP1, MISFA, MISO1, MISP, MISP3, MITD1, MITF,
MIX23, MKI67, MKKS, MKLN1, MKNK1, MKNK2, MKRN1, MKRN2, MKRN3, MKS1, MKX, MLC1, MLEC, MLF1, MLF2, MLH1, MLH3, MLIP, MLKL, MLLT1, MLLT10, MLLT3, MLNR, MLST8, MLX,
MLXIP, MLXIPL, MLYCD, MMAB, MMACHC, MMADHC, MMD, MMD2, MME, MMEL1, MMGT1, MMP11, MMP14, MMP15, MMP16, MMP17, MMP2, MMP20, MMP21, MMP23B, MMP24, MMP24OS, MMP25, MMP28, MMP7,
MMP9, MMRN2, MMS19, MMS22L, MMUT, MN1, MNAT1, MND1, MNMIP1, MNS1, MNT, MNX1, MOB1A, MOB1B, MOB2, MOB3A, MOB3B, MOB3C, MOB4, MOCOS, MOCS2, MOCS3, MOGAT1, MOGAT2, MOGAT3,
MOGS, MOK, MON1A, MON1B, MON2, MORC1, MORC2, MORC3, MORC4, MORF4L1, MORF4L2, MORN1, MORN2, MORN3, MORN4, MORN5, MOSMO, MOSPD1, MOSPD2, MOSPD3, MOV10L1, MOXD1, MPC1, MPC1L, MPC2,
MPDU1, MPDZ, MPG, MPHOSPH10, MPHOSPH6, MPHOSPH8, MPHOSPH9, MPI, MPL, MPLKIP, MPND, MPO, MPP3, MPPED1, MPPED2, MPRIP, MPST, MPV17, MPV17L2, MPZ, MPZL1, MPZL3, MRAP, MRAP2, MRC1,
MRC2, MRE11, MRFAP1, MRFAP1L1, MRGBP, MRGPRE, MRGPRF, MRGPRG, MRI1, MRM2, MRM3, MRNIP, MRO, MROH1, MROH5, MROH6, MROH8, MRPL1, MRPL10, MRPL11, MRPL12, MRPL13, MRPL14, MRPL15, MRPL16,
MRPL17, MRPL18, MRPL19, MRPL2, MRPL20, MRPL21, MRPL22, MRPL24, MRPL27, MRPL28, MRPL3, MRPL30, MRPL32, MRPL33, MRPL34, MRPL35, MRPL36, MRPL38, MRPL39, MRPL4, MRPL40, MRPL41, MRPL42, MRPL43, MRPL44,
MRPL45, MRPL46, MRPL47, MRPL49, MRPL50, MRPL51, MRPL52, MRPL53, MRPL54, MRPL55, MRPL57, MRPL58, MRPL9, MRPS10, MRPS11, MRPS12, MRPS14, MRPS15, MRPS16, MRPS17, MRPS18A, MRPS18B, MRPS18C, MRPS2, MRPS21,
MRPS23, MRPS24, MRPS25, MRPS26, MRPS27, MRPS28, MRPS30, MRPS31, MRPS33, MRPS34, MRPS35, MRPS5, MRPS6, MRPS7, MRPS9, MRRF, MRS2, MRTFA, MRTFB, MRTO4, MS4A1, MS4A13, MS4A2, MSANTD1, MSANTD2,
MSANTD3, MSANTD4, MSC, MSH2, MSH3, MSH4, MSH5, MSH6, MSI2, MSL1, MSL2, MSL3, MSLN, MSLNL, MSMO1, MSMP, MSRB1, MSRB2, MSRB3, MST1, MST1R, MSTO1, MSX1, MSX2, MT1A,
MT1E, MT1F, MT1G, MT1H, MT1X, MT2A, MT3, MTA1, MTA2, MTA3, MTAP, MTARC1, MTARC2, MTBP, MTCH1, MTCH2, MTCL1, MTCL2, MTCP1, MTDH, MTERF1, MTERF2, MTERF3, MTERF4, MTF1,
MTF2, MTFMT, MTFP1, MTFR1, MTFR1L, MTFR2, MTG1, MTG2, MTHFD1, MTHFD1L, MTHFD2, MTHFD2L, MTHFR, MTHFS, MTHFSD, MTIF2, MTIF3, MTLN, MTM1, MTMR1, MTMR10, MTMR11, MTMR12, MTMR14, MTMR2,
MTMR3, MTMR4, MTMR7, MTMR9, MTNAP1, MTNR1B, MTO1, MTOR, MTPN, MTR, MTRES1, MTREX, MTRF1, MTRF1L, MTRFR, MTRNR2L1, MTRNR2L12, MTRNR2L8, MTRR, MTSS1, MTSS2, MTTP, MTURN, MTUS1, MTUS2,
MTX1, MTX2, MTX3, MUC1, MUC12, MUC17, MUC3A, MUC5B, MUL1, MUS81, MUTYH, MVB12A, MVB12B, MVD, MVK, MX1, MX2, MXD1, MXD3, MXD4, MXI1, MXRA7, MXRA8, MYADM, MYADML2,
MYB, MYBBP1A, MYBL2, MYBPC2, MYBPH, MYBPHL, MYC, MYCBP, MYCBP2, MYCBPAP, MYCL, MYCN, MYCT1, MYD88, MYDGF, MYEF2, MYEOV, MYF5, MYG1, MYH10, MYH14, MYH3, MYH6, MYH7, MYH7B,
MYH9, MYL10, MYL11, MYL12A, MYL12B, MYL2, MYL3, MYL5, MYL6, MYL6B, MYL7, MYL9, MYLIP, MYLK, MYLK2, MYLK3, MYLK4, MYMK, MYNN, MYO10, MYO15A, MYO15B, MYO18A, MYO18B, MYO1B,
MYO1C, MYO1D, MYO1E, MYO1F, MYO1G, MYO3A, MYO5A, MYO5B, MYO5C, MYO6, MYO7A, MYO9A, MYO9B, MYOCD, MYOD1, MYOF, MYOM3, MYORG, MYPOP, MYRF, MYSM1, MYT1, MYZAP, MZB1, MZF1,
MZT1, MZT2A, MZT2B, N4BP1, N4BP2, N4BP2L1, N4BP2L2, N4BP3, NAA10, NAA15, NAA16, NAA20, NAA25, NAA30, NAA35, NAA38, NAA40, NAA50, NAA60, NAA80, NAAA, NAALADL1, NAB2, NABP1, NABP2,
NACA, NACAD, NACC1, NACC2, NADK, NADK2, NADSYN1, NAE1, NAF1, NAGA, NAGK, NAGLU, NAGPA, NAGS, NAIF1, NALCN, NALF1, NALF2, NAMPT, NANOS1, NANOS3, NANP, NANS, NAP1L1, NAP1L2,
NAP1L3, NAP1L5, NAPA, NAPB, NAPEPLD, NAPG, NAPSA, NARF, NARS1, NARS2, NASP, NAT1, NAT10, NAT14, NAT16, NAT9, NATD1, NAV1, NAV3, NAXD, NAXE, NBAS, NBEA, NBEAL1, NBEAL2,
NBL1, NBN, NBPF1, NBPF3, NBPF9, NBR1, NCAM1, NCAM2, NCAN, NCAPD2, NCAPD3, NCAPG, NCAPG2, NCAPH, NCAPH2, NCBP1, NCBP2, NCBP2AS2, NCBP3, NCCRP1, NCDN, NCEH1, NCF1, NCF4, NCK1,
NCK2, NCKAP1, NCKAP1L, NCKAP5L, NCKIPSD, NCLN, NCOA1, NCOA2, NCOA3, NCOA4, NCOA5, NCOA6, NCOA7, NCOR1, NCOR2, NCR1, NCR2, NCR3LG1, NCS1, NCSTN, NDC1, NDC80, NDE1, NDEL1, NDFIP1,
NDFIP2, NDNF, NDOR1, NDP, NDRG1, NDRG2, NDRG3, NDRG4, NDST1, NDST2, NDST3, NDUFA10, NDUFA11, NDUFA12, NDUFA13, NDUFA2, NDUFA5, NDUFA6, NDUFA7, NDUFA8, NDUFA9, NDUFAB1, NDUFAF1, NDUFAF2, NDUFAF3,
NDUFAF4, NDUFAF5, NDUFAF6, NDUFAF7, NDUFAF8, NDUFB1, NDUFB10, NDUFB11, NDUFB2, NDUFB3, NDUFB4, NDUFB5, NDUFB6, NDUFB7, NDUFB8, NDUFB9, NDUFC1, NDUFC2, NDUFC2-KCTD14, NDUFS1, NDUFS2, NDUFS3, NDUFS4, NDUFS5, NDUFS6,
NDUFS7, NDUFS8, NDUFV1, NDUFV2, NDUFV3, NEBL, NECAB1, NECAB2, NECAB3, NECAP1, NECAP2, NECTIN1, NECTIN2, NECTIN3, NECTIN4, NEDD1, NEDD4, NEDD4L, NEDD8, NEDD8-MDP1, NEFH, NEGR1, NEIL1, NEIL2, NEIL3,
NEK1, NEK10, NEK11, NEK2, NEK3, NEK4, NEK5, NEK6, NEK7, NEK8, NEK9, NELFA, NELFB, NELFCD, NELFE, NELL1, NEMF, NEMP1, NEMP2, NENF, NEO1, NES, NET1, NETO1, NETO2,
NEU2, NEU3, NEURL1, NEURL1B, NEURL2, NEURL3, NEURL4, NEUROD1, NEUROG1, NEUROG2, NEUROG3, NEXN, NF1, NF2, NFAM1, NFASC, NFAT5, NFATC1, NFATC2, NFATC2IP, NFATC3, NFE2, NFE2L1, NFE2L2, NFE2L3,
NFIA, NFIB, NFIC, NFIL3, NFIX, NFKB1, NFKB2, NFKBIA, NFKBIB, NFKBID, NFKBIE, NFKBIL1, NFKBIZ, NFRKB, NFS1, NFU1, NFX1, NFXL1, NFYA, NFYB, NFYC, NGB, NGDN, NGEF, NGF,
NGFR, NGLY1, NGRN, NHEJ1, NHERF1, NHERF2, NHLRC1, NHLRC2, NHLRC3, NHLRC4, NHP2, NHS, NHSL1, NHSL2, NHSL3, NIBAN1, NIBAN2, NIBAN3, NICN1, NICOL1, NID1, NID2, NIF3L1, NIFK, NIM1K,
NIN, NINJ1, NINL, NIP7, NIPA1, NIPA2, NIPAL1, NIPAL2, NIPAL3, NIPAL4, NIPBL, NIPSNAP1, NIPSNAP2, NIPSNAP3A, NIPSNAP3B, NISCH, NIT1, NIT2, NKAIN1, NKAIN2, NKAIN3, NKAIN4, NKAP, NKAPD1, NKAPL,
NKD1, NKG7, NKIRAS1, NKIRAS2, NKPD1, NKRF, NKTR, NKX1-1, NKX1-2, NKX2-1, NKX2-2, NKX2-3, NKX2-5, NKX2-6, NKX2-8, NKX3-1, NKX3-2, NKX6-1, NKX6-2, NLE1, NLGN1, NLGN2, NLGN3, NLK, NLN,
NLRC3, NLRC5, NLRP14, NLRP3, NLRX1, NMB, NME1, NME2, NME3, NME4, NME6, NME7, NME8, NME9, NMNAT1, NMNAT2, NMNAT3, NMRAL1, NMRK1, NMRK2, NMT1, NMT2, NMUR1, NNAT, NNMT,
NOA1, NOAZFP, NOB1, NOC2L, NOC3L, NOC4L, NOCT, NOD1, NOD2, NOG, NOL10, NOL11, NOL12, NOL3, NOL4, NOL4L, NOL6, NOL7, NOL8, NOL9, NOLC1, NOM1, NONO, NOP10, NOP14,
NOP16, NOP2, NOP53, NOP56, NOP58, NOP9, NOPCHAP1, NOS1AP, NOS3, NOSIP, NOTCH1, NOTCH3, NOTO, NOTUM, NOVA1, NOVA2, NOX5, NOXA1, NOXO1, NPAP1, NPAS1, NPAS2, NPAS3, NPAS4, NPAT,
NPB, NPC1, NPC1L1, NPC2, NPDC1, NPEPPS, NPFF, NPFFR1, NPFFR2, NPHP1, NPHP3, NPHP4, NPHS1, NPHS2, NPIPB2, NPL, NPLOC4, NPM1, NPM2, NPM3, NPPB, NPPC, NPR1, NPR2, NPR3,
NPRL2, NPRL3, NPSR1, NPTN, NPTX1, NPTX2, NPTXR, NPW, NPY, NPY1R, NPY2R, NPY5R, NQO1, NQO2, NR0B2, NR1D1, NR1D2, NR1H2, NR1H3, NR1I2, NR1I3, NR2C1, NR2C2, NR2C2AP, NR2E1,
NR2F1, NR2F2, NR2F6, NR3C1, NR3C2, NR4A1, NR4A2, NR4A3, NR5A1, NR6A1, NRARP, NRAS, NRBF2, NRBP2, NRCAM, NRDC, NRDE2, NREP, NRF1, NRG1, NRG2, NRG3, NRG4, NRGN, NRIP3,
NRL, NRN1, NRN1L, NRP1, NRP2, NRROS, NRSN2, NRTN, NRXN1, NRXN2, NRXN3, NSA2, NSD1, NSD2, NSD3, NSDHL, NSFL1C, NSG2, NSL1, NSMAF, NSMCE1, NSMCE2, NSMCE4A, NSMF, NSRP1,
NSUN2, NSUN3, NSUN4, NSUN5, NSUN6, NSUN7, NT5C, NT5C1A, NT5C2, NT5C3A, NT5C3B, NT5DC1, NT5DC2, NT5DC3, NT5DC4, NT5M, NTAN1, NTAQ1, NTF3, NTF4, NTHL1, NTMT1, NTN1, NTN3, NTN4,
NTN5, NTNG2, NTPCR, NTRK1, NTRK2, NTRK3, NTSR1, NTSR2, NUAK1, NUAK2, NUB1, NUBP1, NUBP2, NUBPL, NUCB1, NUCB2, NUCKS1, NUCLEOLIN, NUDC, NUDCD1, NUDCD2, NUDCD3, NUDT1, NUDT11, NUDT12,
NUDT13, NUDT14, NUDT15, NUDT16, NUDT16L1, NUDT17, NUDT18, NUDT19, NUDT2, NUDT22, NUDT3, NUDT4, NUDT4B, NUDT5, NUDT6, NUDT7, NUDT8, NUDT9, NUF2, NUFIP1, NUFIP2, NUMA1, NUMB, NUMBL, NUP107,
NUP133, NUP153, NUP155, NUP160, NUP188, NUP205, NUP210, NUP210L, NUP214, NUP35, NUP37, NUP42, NUP43, NUP50, NUP54, NUP58, NUP62, NUP85, NUP88, NUP93, NUP98, NUPR1, NUPR2, NUS1, NUSAP1,
NUTF2, NUTM1, NVL, NWD2, NXF1, NXN, NXNL1, NXNL2, NXPE1, NXPE3, NXPH1, NXPH2, NXPH3, NXPH4, NXT1, NXT2, NYAP1, OAF, OARD1, OAS1, OAS2, OAS3, OAT, OAZ1, OAZ2,
OAZ3, OBI1, OBSCN, OBSCN-AS1, OBSL1, OC90, OCEL1, OCIAD1, OCIAD2, OCM, OCRL, OCSTAMP, ODAD1, ODAD2, ODAD3, ODAD4, ODC1, ODF2L, ODR4, OFD1, OGA, OGDH, OGDHL, OGFOD1, OGFOD2,
OGFOD3, OGFR, OGFRL1, OGG1, OGT, OIP5, OLA1, OLFM1, OLFM2, OLFM3, OLFML2A, OLFML2B, OLFML3, OLIG1, OLIG2, OLR1, OMA1, OMP, ONECUT1, ONECUT2, ONECUT3, OOEP, OPA1, OPA3, OPHN1,
OPLAH, OPN1LW, OPRD1, OPRL1, OPTN, OR10A2, OR13D1, OR13G1, OR2AT4, OR2V1, OR2Z1, OR3A2, OR4D9, OR56A3, OR56A4, OR56B1, OR6B2, OR6B3, OR7G3, ORAI1, ORAI2, ORAI3, ORC1, ORC2, ORC3,
ORC4, ORC5, ORC6, ORMDL1, ORMDL2, ORMDL3, OS9, OSBP, OSBP2, OSBPL11, OSBPL1A, OSBPL2, OSBPL3, OSBPL5, OSBPL6, OSBPL7, OSBPL8, OSBPL9, OSCP1, OSER1, OSGEP, OSGEPL1, OSGIN1, OSGIN2, OSM,
OSMR, OSR1, OSR2, OST4, OSTC, OSTF1, OSTM1, OTOF, OTOG, OTOP2, OTOP3, OTOS, OTP, OTUB1, OTUD1, OTUD3, OTUD4, OTUD5, OTUD6B, OTUD7B, OTULIN, OTULINL, OTX1, OTX2, OVCA2,
OVCH1, OVOL1, OVOL2, OVOL3, OXA1L, OXCT1, OXER1, OXLD1, OXNAD1, OXR1, OXSM, OXSR1, OXT, OXTR, P2RX1, P2RX2, P2RX4, P2RX5, P2RX6, P2RY1, P2RY11, P2RY13, P2RY2, P2RY6, P2RY8,
P3H1, P3H2, P3H3, P3H4, P3R3URF, P3R3URF-PIK3R3, P4HA1, P4HA2, P4HA3, P4HB, P4HTM, PA2G4, PAAF1, PAAT, PABIR1, PABIR2, PABPC1, PABPC1L, PABPC4, PABPC4L, PABPC5, PABPN1, PACC1, PACRG, PACRGL,
PACS1, PACS2, PACSIN1, PACSIN2, PACSIN3, PADI2, PADI4, PADI6, PAEP, PAF1, PAFAH1B1, PAFAH1B2, PAFAH1B3, PAFAH2, PAG1, PAGE3, PAGR1, PAH, PAICS, PAIP1, PAIP2, PAIP2B, PAK1, PAK1IP1, PAK2,
PAK4, PAK5, PAK6, PALB2, PALD1, PALLD, PALM, PALM2AKAP2, PALM3, PALMD, PALS1, PALS2, PAM, PAMR1, PAN2, PAN3, PANK2, PANK3, PANK4, PANO1, PANX1, PANX2, PAOX, PAPLN, PAPOLA,
PAPOLB, PAPOLG, PAPPA, PAPSS1, PAPSS2, PAQR3, PAQR4, PAQR5, PAQR6, PAQR7, PAQR9, PARD3, PARD3B, PARD6A, PARD6B, PARK7, PARL, PARM1, PARN, PARP1, PARP10, PARP11, PARP12, PARP14, PARP15,
PARP16, PARP2, PARP3, PARP4, PARP6, PARP9, PARPBP, PARS2, PARVA, PARVB, PARVG, PASD1, PASK, PATJ, PATL1, PATL2, PATZ1, PAX1, PAX2, PAX3, PAX5, PAX6, PAX7, PAX8, PAX9,
PAXBP1, PAXIP1, PAXX, PBDC1, PBK, PBLD, PBRM1, PBX2, PBX3, PBX4, PC, PCARE, PCBD1, PCBD2, PCBP1, PCBP2, PCBP3, PCBP4, PCCA, PCCB, PCDH1, PCDH10, PCDH19, PCDH7, PCDH8,
PCDH9, PCDHA3, PCDHAC1, PCDHAC2, PCDHB10, PCDHB14, PCDHGA11, PCDHGA6, PCDHGA8, PCDHGB2, PCDHGB4, PCDHGB6, PCDHGB7, PCDHGC3, PCDHGC4, PCED1A, PCED1B, PCF11, PCGF2, PCGF3, PCGF5, PCGF6, PCID2, PCIF1, PCK1,
PCK2, PCLAF, PCLO, PCM1, PCMTD1, PCMTD2, PCNA, PCNP, PCNT, PCNX1, PCNX2, PCNX3, PCNX4, PCOLCE, PCOLCE2, PCP4, PCP4L1, PCSK1, PCSK1N, PCSK2, PCSK4, PCSK5, PCSK6, PCSK7, PCSK9,
PCTP, PCYOX1, PCYOX1L, PCYT1A, PCYT2, PDAP1, PDCD1, PDCD10, PDCD11, PDCD2, PDCD2L, PDCD4, PDCD5, PDCD6, PDCD6IP, PDCD7, PDCL, PDCL2, PDCL3, PDE10A, PDE11A, PDE12, PDE1A, PDE1B, PDE2A,
PDE3A, PDE3B, PDE4A, PDE4B, PDE4C, PDE4D, PDE4DIP, PDE5A, PDE6D, PDE6G, PDE7A, PDE8A, PDE8B, PDE9A, PDF, PDGFA, PDGFB, PDGFC, PDGFD, PDGFRA, PDGFRB, PDHA1, PDHB, PDHX, PDIA2,
PDIA3, PDIA4, PDIA5, PDIK1L, PDK1, PDK2, PDK3, PDK4, PDLIM1, PDLIM2, PDLIM3, PDLIM4, PDLIM5, PDLIM7, PDPK1, PDPN, PDRG1, PDS5A, PDS5B, PDSS1, PDSS2, PDX1, PDXDC1, PDXK, PDXP,
PDYN, PDZD2, PDZD4, PDZD7, PDZD8, PDZD9, PDZK1, PDZK1IP1, PDZRN3, PDZRN4, PEA15, PEAK1, PEAK3, PEAR1, PEBP1, PEBP4, PECAM1, PEDS1, PEDS1-UBE2V1, PEF1, PEG10, PEG3, PELI1, PELI2, PELI3,
PELO, PELP1, PEMT, PENK, PEPD, PER1, PER2, PER3, PERCC1, PERM1, PERP, PES1, PET100, PET117, PEX1, PEX10, PEX11A, PEX11B, PEX11G, PEX12, PEX13, PEX14, PEX16, PEX2, PEX26,
PEX3, PEX39, PEX5, PEX5L, PEX6, PEX7, PFAS, PFDN1, PFDN2, PFDN4, PFDN5, PFKFB1, PFKFB2, PFKFB3, PFKFB4, PFKL, PFKM, PFKP, PFN1, PFN2, PFN3, PFN4, PGAM1, PGAM2, PGAM5,
PGAP1, PGAP2, PGAP3, PGAP4, PGAP6, PGBD1, PGBD2, PGBD3, PGBD4, PGBD5, PGCKA1, PGD, PGF, PGGHG, PGGT1B, PGK1, PGLS, PGLYRP1, PGM1, PGM2, PGM2L1, PGM3, PGP, PGPEP1, PGPEP1L,
PGRMC1, PGRMC2, PGS1, PHACTR1, PHACTR2, PHACTR3, PHACTR4, PHAF1, PHB1, PHB2, PHC1, PHC2, PHC3, PHETA1, PHETA2, PHF1, PHF10, PHF11, PHF12, PHF13, PHF14, PHF19, PHF2, PHF20, PHF20L1,
PHF21A, PHF21B, PHF23, PHF3, PHF5A, PHF6, PHF7, PHF8, PHGDH, PHIP, PHKA1, PHKA2, PHKB, PHKG1, PHKG2, PHLDA1, PHLDA3, PHLDB1, PHLDB2, PHLDB3, PHLPP1, PHOSPHO1, PHOSPHO2, PHOX2A, PHPT1

Transcription factor: HSF1 (heat shock transcription factor 1)
